# DG(20:4n6/0:0/22:4n6)

Organism: Homo sapiens
Source: Harmonizome dataset HMDB Metabolites of Enzymes
Set type: metabolite
Association: protein-metabolite associations by manual literature curation
Measurement: association by literature curation

Genes (108):
AGK AKAP13 ARAF ARHGAP29 ARHGAP45 ARHGEF2 ARHGEF28 AWAT1 AWAT2 BRAF CDC42BPA CDC42BPB CDC42BPG CDIPT CDS1 CDS2 CEL CHPT1 CIT DAGLA DAGLB DEF8 DGAT1 DGAT2 DGAT2L6
DGKA DGKB DGKD DGKE DGKG DGKH DGKI DGKK DGKQ GAL3ST1 GMIP KSR1 KSR2 LIPC LIPE LIPF LIPG LPL MOGAT1 MOGAT2 MOGAT3 MYO9B PCYT1A PGS1 PITPNM1
PLCB1 PLCB2 PLCB3 PLCB4 PLCD1 PLCD3 PLCD4 PLCE1 PLCG1 PLCG2 PLCH1 PLCH2 PLCZ1 PLEKHM1 PLEKHM3 PLPP1 PLPP2 PLPP3 PNLIP PNLIPRP1 PNLIPRP2 PNLIPRP3 PNPLA2 PNPLA3 PNPLA4
PRKCA PRKCB PRKCD PRKCE PRKCG PRKCH PRKCI PRKCQ PRKCZ PRKD1 PRKD2 PRKD3 RAF1 RAPGEF2 RASGRP1 RASGRP2 RASGRP4 RASSF1 ROCK1 ROCK2 SGMS1 SGMS2 SLC27A1 STAC3 TNS2
TRPC3 TRPC6 TRPC7 UNC13A UNC13B UNC13C VAV2 VAV3

Link: http://www.hmdb.ca/metabolites/HMDB56334
